L-methionine cycle
Caenorhabditis elegans, Gene Ontology annotations

A cyclic series of interconversions involving S-adenosyl-L-homocysteine, L-homocysteine, L-methionine and S-adenosyl-L-methionine (SAM). Couples utilization of the methyl group of SAM with recycling of the homocysteinyl group and regeneration of L-methionine.

Identifier: GO:0033353
Synonyms: activated methyl cycle; S-adenosylmethionine cycle; SAM cycle
Parent terms: is a L-methionine metabolic process; is a modified amino acid metabolic process; is a purine ribonucleoside metabolic process; is a S-adenosylmethionine metabolic process; is a homocysteine metabolic process
Aspect: biological process
Evidence codes: IBA biological aspect of ancestor; IEA electronic annotation; IMP mutant phenotype

Genes annotated directly (4):
- ahcy-1 (Adenosylhomocysteinase): involved in, IBA
- B0228.7 (S-methyl-5'-thioadenosine phosphorylase): involved in, IBA; IEA
- C01G10.9 (Methylthioribose-1-phosphate isomerase): involved in, IBA; IEA
- nhr-114 (Nuclear hormone receptor 114): acts upstream of positive effect, IMP PMID:33016879

Genes annotated directly: involved in, IEA; IBA (5):
- F42F12.4 (Acireductone dioxygenase)
- F58H1.3 (Enolase-phosphatase E1)
- K07E1.1 (putative inactive acireductone dioxygenase 2)
- T01D1.4 (1,2-dihydroxy-3-keto-5-methylthiopentene dioxygenase homolog;putative inactive acireductone dioxygenase 1)
- ZC373.5 (putative methylthioribulose-1-phosphate dehydratase)
